modulation of process of another organism
Escherichia coli K-12, Gene Ontology annotations

A process in which an organism effects a change in a biological process in another organism.

Identifier: GO:0035821
Synonyms: modification of morphology or physiology of other organism; modulation of process of other organism
Parent terms: is a biological process involved in interspecies interaction between organisms
Child terms with annotated genes: symbiont-mediated perturbation of host process (1)
Aspect: biological process
Evidence codes: IEA electronic annotation

Complexes and other annotated entities (1):
- CcdB-poisoned gyrase complex: involved in, IEA

Further genes annotated to more specific terms (1):
prc
